GO term: filamin binding
Species: Canis lupus familiaris
Database: Gene Ontology annotations
Description: Binding to a filamin, any member of a family of high molecular mass cytoskeletal proteins that crosslink actin filaments to form networks and stress fibers. Filamins contain an amino-terminal alpha-actinin-like actin binding domain, which is followed by a rod-domain composed of 4 to 24 100-residue repetitive segments including a carboxy-terminal dimerization domain.
Identifier: GO:0031005
Synonyms: filamin C binding; filamin-B binding
Parent terms: is a cytoskeletal protein binding
Aspect: molecular function
Evidence codes: IBA biological aspect of ancestor; IEA electronic annotation

Genes annotated directly (1):
- RFLNB (refilin B): enables, IEA; IBA

Genes annotated directly: enables, IEA (7):
RFLNA, HSPB7, TMEM67, MICALL2, DPYSL4, FBLIM1, SYNPO2
